5-HT 1F receptor (HTR1F)
Therapeutic Target Database, successful target

Gene: HTR1F
Synonyms: Serotonin receptor 1F; HTR1EL; 5-hydroxytryptamine receptor 1F; 5-HT1F receptor; 5-HT1F; 5-HT-1F
Class: GPCR rhodopsin
Function: Functions as a receptor for various alkaloids and psychoactive substances. Ligand binding causes a conformation change that triggers signaling via guanine nucleotide-binding proteins (G proteins) and modulates the activity of down-stream effectors, such as adenylate cyclase. Signaling inhibits adenylate cyclase activity. G-protein coupled receptor for 5-hydroxytryptamine (serotonin).

Drugs by highest clinical status
Approved: Lasmiditan (agonist); Metergolin (antagonist)
Phase 2: LY-334370 (modulator)
Investigative: LY344864 (agonist); 5-BODMT (agonist); [125I]LSD (agonist); dipropyl-5-CT (agonist); WAY-466 (inhibitor); 2-methyl-5-HT (agonist); alpha-methyl-5-HT (agonist); 1-naphthylpiperazine (antagonist); BRL-15572 (agonist); 5-CT (agonist); TFMPP (agonist)
